Pineal cyst
Homo sapiens, Human Phenotype Ontology gene annotations

A glial uniloculated or multiloculated fluid-filled sac that either reside within or completely replace the pineal gland.

Identifier: HP:0012683
Parent terms: is a Intracranial cystic lesion; is a Abnormal pineal morphology

Genes with this phenotype in their diseases (11):
- BPTF (bromodomain PHD finger transcription factor): 17q24.2 microdeletion syndrome (ORPHA:529962, very rare)
- GALNT2 (polypeptide N-acetylgalactosaminyltransferase 2): congenital disorder of glycosylation, type iit (OMIM:618885, 2/7)
- WDR26 (WD repeat domain 26): Skraban-Deardorff syndrome (OMIM:617616, 3/15); Intellectual disability-seizures-abnormal gait-facial dysmorphism syndrome (ORPHA:513456, occasional)
- KRAS (KRas proto-oncogene, GTPase): oculoectodermal syndrome (OMIM:600268, 1/2)
- MAN2B2 (mannosidase alpha class 2B member 2): Congenital disorder of glycosylation, type 1EE (OMIM:621140, 1/1)
- PNPLA2 (patatin like domain 2, triacylglycerol lipase): Neutral lipid storage disease with myopathy (ORPHA:98908, very rare)
- PSMD12 (proteasome 26S subunit, non-ATPase 12): Stankiewicz-Isidor syndrome (OMIM:617516, 1/3); 17q24.2 microdeletion syndrome (ORPHA:529962, very rare)
- TM2D3 (TM2 domain containing 3): neurocardiorenal malformation syndrome (OMIM:621379, 1/1)
- NONO (non-POU domain containing octamer binding): intellectual developmental disorder, X-linked, syndromic 34 (OMIM:300967, 1/1)
- ADNP (activity dependent neuroprotector homeobox): ADNP-related multiple congenital anomalies - intellectual disability - autism spectrum disorder (OMIM:615873, 1/10)
- RNU4-2 (RNA, U4 small nuclear 2): neurodevelopmental disorder with hypotonia, brain anomalies, distinctive facies, and absent language (OMIM:620851, 2/45)
